GO term: pericentric heterochromatin formation
Species: Canis lupus familiaris
Database: Gene Ontology annotations
Description: The compaction of chromatin located adjacent to the CENP-A rich centromere 'central core' and characterized by methylation of histone H3K9, into heterochromatin, resulting in the repression of transcription at pericentric DNA.
Identifier: GO:0031508
Synonyms: centromere chromatin silencing; centromeric heterochromatin biosynthesis; centromeric heterochromatin formation; centromeric silencing; chromatin silencing at centromere; heterochromatic silencing at centromere
Parent terms: is a constitutive heterochromatin formation
Aspect: biological process
Evidence codes: IBA biological aspect of ancestor; IEA electronic annotation

Genes annotated directly (5):
- SUV39H2 (SUV39H2 histone lysine methyltransferase): involved in, IEA
- CENPV (centromere protein V): involved in, IBA; IEA
- SUV39H1 (SUV39H1 histone lysine methyltransferase): involved in, IEA
- HELLS (helicase, lymphoid specific): involved in, IBA; IEA
- SIRT6 (sirtuin 6): involved in, IEA
